Cell type: Spermatids, Testicle
Species: Macaca fascicularis
Database: singleCellBase
Subtypes: Round spermatids; Elongating spermatids
Papers: Single-Cell RNA Sequencing of the Cynomolgus Macaque Testis Reveals Conserved Transcriptional Profiles during Mammalian Spermatogenesis
Tissue: Testicle

Markers, PMID 32795394 (2):
NME5 ACRV1

Markers, PMID 32795394 (2):
- AKAP14 (A-kinase anchoring protein 14)
- TNP2 (transition protein 2)
